Organism: Homo sapiens
Source: Human Phenotype Ontology gene annotations

Genes with this phenotype in their diseases (4):
- GGCX (gamma-glutamyl carboxylase): Hereditary combined deficiency of vitamin K-dependent clotting factors (ORPHA:98434, occasional)
- TONSL (tonsoku like, DNA repair protein): SPONASTRIME dysplasia (ORPHA:93357, occasional)
- USH1G (USH1 protein network component sans): Usher syndrome type 1G (OMIM:606943)
- VKORC1 (vitamin K epoxide reductase complex subunit 1): Hereditary combined deficiency of vitamin K-dependent clotting factors (ORPHA:98434, occasional)

Phenotype: Hypoplasia of the nasal bone
Underdevelopment of the nasal bone.
Identifier: HP:0004646
Synonyms: Decreased size of nasal bone; Deficiency of nasal bone; Nasal bone hypoplasia; Underdevelopment of nasal bone
Parent terms: is a Aplasia/Hypoplasia involving the nose; is a Aplasia/Hypoplasia of the nasal bone
